Organism: Mus musculus
Source: Gene Ontology annotations
Aspect: biological process
Evidence codes: ISO sequence orthology

Genes annotated directly (1):
- Rbm7 (RNA binding motif protein 7): involved in, ISO

Further genes annotated to more specific terms (2):
- Exosc10 (exosome component 10)
- Zcchc7 (zinc finger, CCHC domain containing 7)

GO term: snRNA catabolic process
The chemical reactions and pathways resulting in the breakdown of snRNA, small nuclear RNA, low-molecular-mass RNA molecules found in the eukaryotic nucleus as components of the small nuclear ribonucleoprotein.
Identifier: GO:0016076
Synonyms: snRNA breakdown; snRNA catabolism; snRNA degradation
Parent terms: is a RNA catabolic process; is a snRNA metabolic process
Child terms with annotated genes: nuclear polyadenylation-dependent snRNA catabolic process (2)
